Gene list: TG(18:0/18:3(9Z,12Z,15Z)/24:0)
Species: Homo sapiens
Database: Harmonizome dataset HMDB Metabolites of Enzymes
Link: http://www.hmdb.ca/metabolites/HMDB45292
Set type: metabolite
Association: protein-metabolite associations by manual literature curation
Measurement: association by literature curation

Genes (34):
- APOA1 (apolipoprotein A1)
- APOA4 (apolipoprotein A4)
- APOA5 (apolipoprotein A5)
- APOB (apolipoprotein B)
- APOC3 (apolipoprotein C3)
- APOE (apolipoprotein E)
- CD36 (CD36 molecule (CD36 blood group))
- CEL (carboxyl ester lipase)
- CES1 (carboxylesterase 1)
- CETP (cholesteryl ester transfer protein)
- CPT1A (carnitine palmitoyltransferase 1A)
- CPT1B (carnitine palmitoyltransferase 1B)
- CPT2 (carnitine palmitoyltransferase 2)
- DGAT1 (diacylglycerol O-acyltransferase 1)
- DGAT2 (diacylglycerol O-acyltransferase 2)
- LIPA (lipase A, lysosomal acid type)
- LIPC (lipase C, hepatic type)
- LIPE (lipase E, hormone sensitive type)
- LIPF (lipase F, gastric type)
- LIPG (lipase G, endothelial type)
- LPL (lipoprotein lipase)
- MGLL (monoglyceride lipase)
- MOGAT1 (monoacylglycerol O-acyltransferase 1)
- MOGAT2 (monoacylglycerol O-acyltransferase 2)
- MOGAT3 (monoacylglycerol O-acyltransferase 3)
- MTTP (microsomal triglyceride transfer protein)
- P4HB (prolyl 4-hydroxylase subunit beta)
- PLB1 (phospholipase B1)
- PNLIP (pancreatic lipase)
- PNLIPRP1 (pancreatic lipase related protein 1)
- PNLIPRP2 (pancreatic lipase related protein 2 (gene/pseudogene))
- PNPLA3 (patatin like domain 3, 1-acylglycerol-3-phosphate O-acyltransferase)
- PNPLA4 (patatin like domain 4, phospholipase and triacylglycerol lipase)
- SLC27A1 (solute carrier family 27 member 1)
